LARP4B (Homo sapiens): relations recorded in curated interaction databases

LARP4B interacts with AGO2 (BioGRID) [PMID 29395067]; AKAP1 (BioGRID) [PMID 32877691, 34079125]; ALG13 (BioGRID) [PMID 29395067]; ANKHD1 (BioGRID) [PMID 29395067]; ANKRD17 (BioGRID) [PMID 29395067]; APOBEC3B (BioGRID) [PMID 33961781]; APOBEC3D (BioGRID) [PMID 33961781]; APOBEC3F (BioGRID) [PMID 33961781]; ASB3 (IntAct/BioGRID) [PMID 28514442, 33961781]; ATXN1L (IntAct/BioGRID) [PMID 32296183]; ATXN2 (BioGRID) [PMID 29395067, 33961781]; AURKA (BioGRID) [PMID 32989298]; BACE2 (IntAct) [PMID 32814053]; BAG6 (IntAct) [PMID 32814053]; BCAR1 (BioGRID) [PMID 33001583]; BCLAF1 (BioGRID) [PMID 33961781]; BMI1 (IntAct/BioGRID) [PMID 34316702]; BRD7 (BioGRID) [PMID 30940648]; C1QTNF9 (IntAct/BioGRID) [PMID 23414517]; CAPRIN1 (BioGRID) [PMID 29395067]; CAPZB (BioGRID) [PMID 35271311]; CASC3 (BioGRID) [PMID 33961781]; CCL3 (BioGRID) [PMID 33961781]; CCNA1 (IntAct) [PMID 17353931]; CCNF (BioGRID) [PMID 36114006].
LARP4B interacts with CDK18 (IntAct/BioGRID) [PMID 23602568]; CDV3 (BioGRID) [PMID 22939629]; CELF1 (BioGRID) [PMID 29395067]; CFTR (IntAct) [PMID 36012204]; CHERP (BioGRID) [PMID 33961781]; CIT (BioGRID) [PMID 31586073]; CLEC16A (BioGRID) [PMID 36538041]; CLK2 (BioGRID) [PMID 33961781]; CLK3 (BioGRID) [PMID 33961781]; COPS5 (IntAct/BioGRID) [PMID 21145461]; CPEB1 (IntAct/BioGRID) [PMID 35140242]; CPEB4 (BioGRID) [PMID 29395067]; CRYAA (IntAct) [PMID 32814053]; CSDE1 (BioGRID) [PMID 29395067]; CUL3 (IntAct/BioGRID) [PMID 21145461]; DAZL (BioGRID) [PMID 29395067]; DDX1 (BioGRID) [PMID 29395067]; DDX3X (BioGRID) [PMID 29395067]; DEPDC1B (BioGRID) [PMID 29395067]; DHX36 (BioGRID) [PMID 29395067, 33961781]; DHX57 (BioGRID) [PMID 29395067]; DKC1 (BioGRID) [PMID 33961781]; DMRTB1 (BioGRID) [PMID 34133714]; DR1 (IntAct) [PMID 32814053]; DYNLL1 (BioGRID) [PMID 34133714].
LARP4B interacts with ECT2 (BioGRID) [PMID 31586073]; EEF1AKMT3 (BioGRID) [PMID 33961781]; EIF2S3 (IntAct) [PMID 32814053]; EIF4ENIF1 (BioGRID) [PMID 29395067]; ELAVL1 (BioGRID) [PMID 19322201]; ELAVL2 (BioGRID) [PMID 33961781]; ERN1 (IntAct) [PMID 32814053]; ESR1 (IntAct/BioGRID) [PMID 31527615]; ESR2 (BioGRID) [PMID 29509190]; EZH2 (BioGRID) [PMID 27634302]; F11R (IntAct) [PMID 32814053]; FAM120A (BioGRID) [PMID 33961781]; FAM120C (BioGRID) [PMID 29395067]; FAM136A (IntAct/BioGRID) [PMID 28514442, 33961781]; FAM98A (BioGRID) [PMID 29395067]; FASTK (BioGRID) [PMID 33961781]; FBL (BioGRID) [PMID 34079125]; FHL2 (BioGRID) [PMID 33961781]; FHL3 (IntAct/BioGRID) [PMID 26186194, 28514442, 33961781]; FKBP1A (IntAct) [PMID 32814053]; FMR1 (BioGRID) [PMID 29395067]; FUBP3 (BioGRID) [PMID 29395067]; FXR1 (BioGRID) [PMID 29395067]; FXR2 (BioGRID) [PMID 29395067]; FZR1 (BioGRID) [PMID 33306668].
LARP4B interacts with G3BP1 (BioGRID) [PMID 29395067]; G3BP2 (BioGRID) [PMID 29395067, 35271311]; GKAP1 (BioGRID) [PMID 29395067]; GLDC (BioGRID) [PMID 34244482]; GLYR1 (BioGRID) [PMID 33961781]; GTF3C3 (IntAct) [PMID 32814053]; GUSBP5 (BioGRID) [PMID 33961781]; H1-6 (BioGRID) [PMID 33961781]; HBP1 (BioGRID) [PMID 29911972]; HDAC2 (BioGRID) [PMID 30737378]; HDLBP (BioGRID) [PMID 36244648]; HECW2 (BioGRID) [PMID 24163370]; HELZ (BioGRID) [PMID 29395067]; HNRNPC (BioGRID) [PMID 33961781]; HNRNPCL1 (BioGRID) [PMID 33961781]; HSP90AA1 (BioGRID) [PMID 22939624]; HSP90AB1 (IntAct) [PMID 22939624]; HSPA2 (IntAct) [PMID 32814053]; HTT (IntAct) [PMID 32814053]; HULC (BioGRID) [PMID 32572027]; IBTK (BioGRID) [PMID 29395067]; ICE2 (BioGRID) [PMID 33961781]; IFI16 (IntAct/BioGRID) [PMID 25665578, 25693804]; IGF2BP1 (BioGRID) [PMID 29395067]; IGF2BP2 (BioGRID) [PMID 29395067, 33961781].
LARP4B interacts with IGF2BP3 (BioGRID) [PMID 33961781]; IL13RA2 (IntAct/BioGRID) [PMID 28514442, 33961781]; INS (BioGRID) [PMID 32457219]; IRF2 (IntAct/BioGRID) [PMID 30833792]; JUN (IntAct) [PMID 25609649]; KIF14 (BioGRID) [PMID 31586073]; KIF20A (BioGRID) [PMID 31586073]; KLF11 (IntAct) [PMID 32814053]; KLK6 (IntAct) [PMID 32814053]; LARP1 (BioGRID) [PMID 33961781]; LARP1B (BioGRID) [PMID 29395067, 33961781]; LARP4 (BioGRID) [PMID 29395067, 33961781]; LARP7 (BioGRID) [PMID 33961781]; LIN28A (BioGRID) [PMID 24778252]; LMBR1L (BioGRID) [PMID 31073040]; LRRC59 (BioGRID) [PMID 32788342]; LSM14A (BioGRID) [PMID 29395067]; MAGED1 (IntAct/BioGRID) [PMID 32296183]; MAPRE3 (BioGRID) [PMID 34079125]; MEX3B (BioGRID) [PMID 29395067]; MKRN1 (BioGRID) [PMID 31640799]; MKRN2 (BioGRID) [PMID 29395067, 33961781]; MKRN3 (BioGRID) [PMID 32460013, 33961781]; MMS19 (BioGRID) [PMID 22678362]; MNDA (IntAct/BioGRID) [PMID 25665578].
LARP4B interacts with MOV10 (BioGRID) [PMID 29395067, 33961781]; MTDH (BioGRID) [PMID 29395067]; MYC (BioGRID) [PMID 35013218]; NBEAL2 (IntAct) [PMID 29187380]; NCBP1 (IntAct) [PMID 32960270]; NCBP3 (IntAct/BioGRID) [PMID 32960270, 33961781]; NCOA5 (BioGRID) [PMID 33961781]; NDUFS1 (IntAct) [PMID 32814053]; NFX1 (BioGRID) [PMID 29395067, 31059266]; NPAS1 (BioGRID) [PMID 33961781]; NPM1 (IntAct/BioGRID) [PMID 26496610]; NSD2 (BioGRID) [PMID 33961781]; NTRK1 (BioGRID) [PMID 25921289]; NUFIP2 (BioGRID) [PMID 35831314]; OASL (IntAct/BioGRID) [PMID 30833792]; OGT (BioGRID) [PMID 32994395]; OTUD4 (BioGRID) [PMID 29395067]; PABPC1 (IntAct/BioGRID) [PMID 26496610, 29395067, 33961781, 35044719]; PABPC4 (BioGRID) [PMID 29395067, 33961781]; PABPC4L (BioGRID) [PMID 33961781]; PABPC5 (BioGRID) [PMID 33961781]; PAIP1 (BioGRID) [PMID 29395067, 33961781]; PAIP2 (BioGRID) [PMID 29395067]; PAIP2B (BioGRID) [PMID 33961781]; PARP1 (BioGRID) [PMID 35013556].
LARP4B interacts with PHB1 (BioGRID) [PMID 27025967]; PHIP (BioGRID) [PMID 31753913]; PIAS4 (IntAct) [PMID 32814053]; PLEKHA4 (BioGRID) [PMID 31091453]; PLEKHG7 (BioGRID) [PMID 33961781]; PLXDC2 (BioGRID) [PMID 33961781]; PNN (BioGRID) [PMID 33961781]; PPIG (BioGRID) [PMID 33961781]; PRMT1 (BioGRID) [PMID 29395067, 34728620]; PRRC2A (BioGRID) [PMID 29395067]; PRRC2C (BioGRID) [PMID 29395067]; PSKH2 (IntAct/BioGRID) [PMID 32707033]; PSPC1 (BioGRID) [PMID 35271311]; PUM1 (BioGRID) [PMID 29395067, 33961781]; PUM2 (BioGRID) [PMID 33961781]; R3HDM1 (BioGRID) [PMID 29395067]; RACK1 (IntAct/BioGRID) [PMID 12388589, 21988832, 25416956, 26186194, 28514442, 32296183 and 3 more]; RAF1 (BioGRID) [PMID 36244648]; RALY (BioGRID) [PMID 33961781]; RARA (BioGRID) [PMID 26496610]; RB1CC1 (BioGRID) [PMID 34226595]; RBBP6 (BioGRID) [PMID 33961781]; RBFOX2 (BioGRID) [PMID 26186194]; RBM42 (BioGRID) [PMID 35271311]; RBM47 (BioGRID) [PMID 29395067].
LARP4B interacts with RBM8A (BioGRID) [PMID 35271311]; RBMS1 (BioGRID) [PMID 29395067]; RBMS2 (BioGRID) [PMID 33961781]; RBMXL1 (BioGRID) [PMID 33961781]; RBPMS (BioGRID) [PMID 34133714]; RC3H1 (BioGRID) [PMID 30209976]; RC3H2 (BioGRID) [PMID 29395067, 30209976]; RECQL4 (BioGRID) [PMID 29229926]; RNF113A (BioGRID) [PMID 35819319]; RNF43 (BioGRID) [PMID 35676246]; RPL10 (IntAct/BioGRID) [PMID 26496610]; RPL5 (BioGRID) [PMID 35271311]; RPS11 (BioGRID) [PMID 35271311]; RPS16 (BioGRID) [PMID 35271311]; RPS20 (BioGRID) [PMID 34079125]; RPS24 (BioGRID) [PMID 34079125]; RPS3A (BioGRID) [PMID 29395067]; RPS6KL1 (IntAct/BioGRID) [PMID 32707033]; RTCB (BioGRID) [PMID 29395067]; SARS1 (IntAct) [PMID 32814053]; SCAF1 (BioGRID) [PMID 33961781]; SECISBP2 (BioGRID) [PMID 29395067]; SECISBP2L (BioGRID) [PMID 29395067]; SERBP1 (BioGRID) [PMID 29395067, 34079125]; SHARPIN (BioGRID) [PMID 33961781].
LARP4B interacts with SIRT6 (BioGRID) [PMID 34244565]; SIRT7 (BioGRID) [PMID 22586326]; SLC16A11 (IntAct) [PMID 28666119]; SMAP2 (BioGRID) [PMID 29395067]; SMARCB1 (IntAct) [PMID 30108113]; SND1 (BioGRID) [PMID 29395067]; SNRNP70 (BioGRID) [PMID 29802200]; SRP9 (BioGRID) [PMID 35271311]; SRRM2 (BioGRID) [PMID 33961781]; SRSF1 (BioGRID) [PMID 33961781]; SRSF10 (BioGRID) [PMID 33961781]; SRSF12 (BioGRID) [PMID 33961781]; SRSF8 (BioGRID) [PMID 33961781]; STAU1 (BioGRID) [PMID 36232890]; STAU2 (BioGRID) [PMID 33961781]; STRAP (IntAct/BioGRID) [PMID 26496610]; STRBP (BioGRID) [PMID 33961781]; SUGP2 (BioGRID) [PMID 33961781]; SYNCRIP (BioGRID) [PMID 29395067]; TDRD3 (BioGRID) [PMID 29395067]; TDRD7 (BioGRID) [PMID 35831314]; TEDC1 (BioGRID) [PMID 33961781]; TNPO2 (BioGRID) [PMID 29395067]; TOP3B (BioGRID) [PMID 29395067, 34709727]; TRA2A (BioGRID) [PMID 33961781].
LARP4B interacts with TRIM25 (BioGRID) [PMID 29117863]; TRIM67 (BioGRID) [PMID 36215168]; TRIP4 (BioGRID) [PMID 29395067]; TRO (BioGRID) [PMID 33961781]; TSSK6 (IntAct/BioGRID) [PMID 32707033]; U2SURP (BioGRID) [PMID 33961781]; UBAP2 (BioGRID) [PMID 29395067]; UBAP2L (BioGRID) [PMID 29395067]; UBE2Q1 (BioGRID) [PMID 33961781]; UNK (BioGRID) [PMID 29395067]; UPF1 (BioGRID) [PMID 29395067, 33961781]; UQCRB (IntAct) [PMID 32814053]; USP10 (BioGRID) [PMID 29395067]; XPO1 (BioGRID) [PMID 26673895]; YBX1 (IntAct/BioGRID) [PMID 25497084, 33961781]; YTHDC1 (BioGRID) [PMID 33961781]; YTHDF1 (BioGRID) [PMID 29395067]; YTHDF2 (BioGRID) [PMID 29395067]; YTHDF3 (BioGRID) [PMID 29395067]; ZC3H11A (BioGRID) [PMID 33961781]; ZC3H7A (BioGRID) [PMID 29395067, 30995489]; ZC3HAV1 (BioGRID) [PMID 29395067]; ZCCHC3 (BioGRID) [PMID 29395067, 33961781]; ZFP36 (BioGRID) [PMID 29395067]; ZFR (BioGRID) [PMID 33961781].
LARP4B interacts with ZNF326 (BioGRID) [PMID 33961781]; ZNF777 (BioGRID) [PMID 33961781]; ZRANB1 (BioGRID) [PMID 35944360].